Phenotype: Calvarial hyperostosis
Organism: Homo sapiens
Source: Human Phenotype Ontology gene annotations
Excessive growth of the calvaria.
Identifier: HP:0004490
Synonyms: Hyperostosis of calvarial bones; Increased ossification of calvarial bones; Overgrowth of skullcap
Parent terms: is a Cranial hyperostosis

Genes with this phenotype in their diseases (9):
- AKT1 (AKT serine/threonine kinase 1): Proteus syndrome (OMIM:176920); Proteus syndrome (ORPHA:744, frequent)
- COL1A1 (collagen type I alpha 1 chain): Caffey disease (ORPHA:1310, occasional); Caffey disease (OMIM:114000)
- COX4I2 (cytochrome c oxidase subunit 4I2): Exocrine Pancreatic Insufficiency, Dyserythropoietic Anemia, and Calvarial Hyperostosis (OMIM:612714, 3/5)
- HNRNPA1 (heterogeneous nuclear ribonucleoprotein A1): Inclusion body myopathy with Paget disease of bone and frontotemporal dementia (ORPHA:52430, occasional)
- HNRNPA2B1 (heterogeneous nuclear ribonucleoprotein A2/B1): Inclusion body myopathy with Paget disease of bone and frontotemporal dementia (ORPHA:52430, occasional)
- IDUA (alpha-L-iduronidase): Hurler syndrome (OMIM:607014, 1/1)
- PRKAR1A (protein kinase cAMP-dependent type I regulatory subunit alpha): Acrodysostosis 1 with or without hormone resistance (OMIM:101800)
- SLC39A14 (solute carrier family 39 member 14): hyperostosis cranialis interna (OMIM:144755, 13/13)
- VCP (valosin containing protein): Inclusion body myopathy with Paget disease of bone and frontotemporal dementia (ORPHA:52430, occasional)
